Organism: Homo sapiens
Source: ChEA3 tissue library, breast
Content: genes co-expressed with the factor in samples of this tissue

Co-expressed genes (300):
RP11-624J6.2 SUCLG2P4 PCDHB11 INPP5B RP11-428G5.7 RPL3L DNAJC28 CTB-134H23.3 RP11-9J18.1 GUSBP2 SDHAF4 IGHVII-44-3 SPATA6L PRR19 IRAK1BP1 CCDC141 ING5 ST18 C2orf92 TERF2 ENTPD1 CTSLP2 ASB4 TRUB2 GRIK5
ZNF224 TXK STPG2 RP11-65J3.6 PSMD10P2 SEPTIN12 SCHIP1 RP11-644F5.10 SLC24A4 PTGR2 AC016712.1 MDS2 ANKRD16 GRM7 GTF2IP11 HSPD1P6 ZNF684 OR10V3P KRTAP9-6 GPR155 RP11-820K3.3 AC002543.2 CEP76 NMNAT1 PDILT
MDGA2 RP1-303A1.1 OR10Z1 LCK ZNF829 HSFY2 ZNF321P ZNF726 RP3-405J10.5 SERPINB10 FCRL6 CCDC158 PRDM14 DNAI4 ZNF876P SLC36A2 AC141586.5 RP11-232L2.1 DRAXIN NPM1P33 DOCK8-AS1 NLRP12 RP11-157K17.5 IRF4 BIRC8
ZNF383 IGLVV-58 RP11-365F18.3 RP11-325E14.2 SEMG2 GPR150 CLNK LYPLA1P3 OR5D2P PIF1 OR7D2 ZNF736P1Y EXD1 TAS2R40 LRRC43 MTCO1P1 NDUFA5P7 RP11-484D4.3 MSANTD1 IDO2 AC020550.7 CEP57L1P1 RP11-326C3.4 NIFKP6 RPL21P123
LCA5L AC002486.2 XXBAC-BPG181M17.5 CD28 WDR31 RPS12P28 PRDX2P4 KCNK10 RP11-321E2.7 HNRNPA1P3 MTCO3P1 MTCO1P48 ZNF556 AC000077.2 MISO1 RPS15AP18 ZNF200 TAPBPL MTCO1P30 CASP16P RP11-81M19.1 AC110926.4 RP11-1016B18.1 RPS4XP20 DUXAP7
AP006285.1 AP006285.2 MDH1B RP11-849H4.2 RPS26P13 ZNF665 SMIM35 RP11-193H5.8 RP11-307A17.2 RPS16P8 OR5BN2P SLC25A34 PIGUP1 DACT3 CNTNAP5 GCNA OR10AE1P RP11-483G21.3 VAMP1 ACTG1P17 RPL23P10 STXBP2 PABPC1P6 RPL23AP15 DNAJC5B
RP11-58E21.1 TRAV36DV7 RP1-296G17.3 ARSF VN2R3P MYO18A AC068522.4 NPM1P45 RP11-405A12.1 HSPE1P10 RP11-259F16.3 ZNF774 NPM1P21 PNLIPRP1 PABPC1P11 RPL23AP61 CTD-2122P11.1 ZNF891 PCDH15 RP11-44D5.1 UBE2Q2P2 GMFG SNX29P2 WI2-89927D4.1 PCDH11Y
TMEM266 SIGLEC8 VPS54 RPL5P22 ZNF554 ZNF530 MS4A5 CFAP221 ZNF835 RP11-321E2.8 PRND SEC14L6 RP11-15G8.1 CTD-3105H18.14 LRRC19 FAM153B PKD1L2 FAM124B RP11-106D4.3 RGN ELOCP33 LRRC57 ZNF345 TSLIG3C LRTOMT
RASGRP3 CHRNA7 ZNF674 RP11-111M22.2 SAG DHODH METTL6 DUX4L19 CFAP97D1 DGKB MAST1 NPM1P18 OR2L2 HSPA13 ZNF716 ZFP42 CTD-2285G11.1 SLC37A3 RP11-321E2.9 FOXL2NB NME6 TRBV14 CA5A CCDC27 ARL11
IL12RB1 ZNF90P3 NPM1P31 DAPK2 RP11-104C4.6 ZNF844 MORN3 ZNF619 CTB-159G17.3 RP11-696N14.3 RP11-124D2.7 SLC51A IKZF3 DNAL1 TRIM73 HYKK ZNF283 CRX IQCB2P ZNF793 ZNF101P2 GEMIN6 UQCRHL RPS14P8 AC025335.1
LRRC36 ZNF157 DDX25 DLEU1 PTCHD1 METTL2B MTCO1P25 ATP1A4 LILRA5 MTND1P10 CCNB3P1 FBXO48 RP11-209M4.1 SSBP2 MYLK4 AC063976.7 MUCL3 NANOG RPL18AP15 RPS26P8 RP11-778D9.4 PLK3 CTD-2521M24.4 DNAJB1P1 NPM1P48
ZNF396 ASB18 MCF2L2 RNF125 UBA52P6 TRGV10 TYW5 NPAP1 PPP5D1P NPM1P34 ANKRD44 ZNF430 LRRTM4 RP11-779O18.2 PRR3 LRRC74B RP11-462D18.2 DPP10 OR13I1P MAS1 TERB1 KCNG4 CAPN7 ANKLE1 RBBP6

Transcription factor: ZNF208 (zinc finger protein 208)
